immunodeficiency 120
Homo sapiens, GenCC gene-disease validity submissions

Identifier: MONDO:0970994

Genes (1):
- POLD1 (DNA polymerase delta 1, catalytic subunit): limited (autosomal recessive, Ambry Genetics); strong (autosomal recessive, PanelApp Australia) PMID:23770608 PMID:28791128
